Organism: Homo sapiens
Source: miEAA, miRTarBase mature

microRNAs (4):
hsa-miR-192-5p, hsa-miR-193b-3p, hsa-miR-29a-3p, hsa-miR-421

microRNA set: GAREM2
